COL2A1
Homo sapiens, miEAA, miRTarBase mature

microRNAs (2):
- hsa-miR-106a-5p
- hsa-miR-29b-3p
